negative regulation of protein homooligomerization
Macaca mulatta, Gene Ontology annotations

Any process that stops, prevents, or reduces the frequency, rate or extent of protein homooligomerization.

Identifier: GO:0032463
Synonyms: down regulation of protein homooligomerization; down-regulation of protein homooligomerization; downregulation of protein homooligomerization
Parent terms: is a negative regulation of protein oligomerization; is a regulation of protein homooligomerization
Regulates: negatively regulates protein homooligomerization
Aspect: biological process
Evidence codes: IEA electronic annotation

Genes annotated directly (1):
- JMJD6 (jumonji domain containing 6, arginine demethylase and lysine hydroxylase): involved in, IEA
